positive regulation of macrophage tolerance induction
Bos taurus, Gene Ontology annotations

Any process that increases the frequency, rate, or extent of B cell tolerance induction.

Identifier: GO:0010933
Parent terms: is a positive regulation of tolerance induction; is a regulation of macrophage tolerance induction
Regulates: positively regulates macrophage tolerance induction
Aspect: biological process
Evidence codes: IEA electronic annotation

Genes annotated directly (1):
- IRAK3 (interleukin 1 receptor associated kinase 3): involved in, IEA
